Organism: Homo sapiens
Source: Gene Ontology annotations
Aspect: biological process
Evidence codes: IEA electronic annotation; IMP mutant phenotype

Genes annotated directly (1):
- MEGF10 (multiple EGF like domains 10): involved in, IMP PMID:28498977; IEA

Further genes annotated to more specific terms (16):
- BMP10 (bone morphogenetic protein 10)
- NOTCH1 (notch receptor 1)
- ABL1 (ABL proto-oncogene 1, non-receptor tyrosine kinase)
- SKI (SKI proto-oncogene)
- TGFBR3 (transforming growth factor beta receptor 3)
- CCN3 (cellular communication network factor 3)
- DDIT3 (DNA damage inducible transcript 3)
- FES (FES proto-oncogene, tyrosine kinase)
- NAA35 (N-alpha-acetyltransferase 35, NatC auxiliary subunit)
- TGFB2 (transforming growth factor beta 2)
- MYB (MYB proto-oncogene, transcription factor)
- DIPK2A (divergent protein kinase domain 2A)
- FOS (Fos proto-oncogene, AP-1 transcription factor subunit)
- PRNP (prion protein (Kanno blood group))
- NDRG4 (NDRG family member 4)
- KRAS (KRas proto-oncogene, GTPase)

GO term: muscle cell proliferation
The expansion of a muscle cell population by cell division.
Identifier: GO:0033002
Synonyms: myocyte proliferation
Parent terms: is a cell population proliferation
Child terms with annotated genes: striated muscle cell proliferation (13); smooth muscle cell proliferation (4)
